microRNA set: NDUFA7
Species: Homo sapiens
Database: miEAA, miRTarBase mature

microRNAs (68):
hsa-miR-1225-3p, hsa-miR-1233-3p, hsa-miR-1273h-5p, hsa-miR-1295a, hsa-miR-149-3p, hsa-miR-15a-3p, hsa-miR-1827, hsa-miR-186-5p, hsa-miR-188-3p, hsa-miR-1910-3p, hsa-miR-214-5p, hsa-miR-219b-3p, hsa-miR-24-3p, hsa-miR-2467-3p, hsa-miR-302f, hsa-miR-30b-3p, hsa-miR-30c-1-3p, hsa-miR-30c-2-3p, hsa-miR-3122, hsa-miR-3168, hsa-miR-3612, hsa-miR-3689a-3p, hsa-miR-3689b-3p, hsa-miR-3689c, hsa-miR-3714,
hsa-miR-383-3p, hsa-miR-3913-5p, hsa-miR-3922-5p, hsa-miR-3937, hsa-miR-425-3p, hsa-miR-4284, hsa-miR-4323, hsa-miR-4433a-3p, hsa-miR-450a-1-3p, hsa-miR-4695-5p, hsa-miR-4717-5p, hsa-miR-4728-5p, hsa-miR-4755-3p, hsa-miR-4768-3p, hsa-miR-4799-5p, hsa-miR-5704, hsa-miR-6089, hsa-miR-650, hsa-miR-6511a-5p, hsa-miR-6513-5p, hsa-miR-6514-3p, hsa-miR-665, hsa-miR-6729-3p, hsa-miR-6746-5p, hsa-miR-6771-5p,
hsa-miR-6779-5p, hsa-miR-6780a-5p, hsa-miR-6785-5p, hsa-miR-6788-5p, hsa-miR-6799-5p, hsa-miR-6807-5p, hsa-miR-6808-5p, hsa-miR-6811-3p, hsa-miR-6840-3p, hsa-miR-6847-3p, hsa-miR-6870-3p, hsa-miR-6883-5p, hsa-miR-6893-5p, hsa-miR-7106-5p, hsa-miR-7977, hsa-miR-887-5p, hsa-miR-92a-3p, hsa-miR-940
